NPTX2 (Homo sapiens): relations recorded in curated interaction databases

NPTX2 interacts with BATF3 (IntAct/BioGRID) [PMID 28514442, 33961781]; CLEC4F (BioGRID) [PMID 33961781]; CYB5D2 (IntAct/BioGRID) [PMID 28514442, 33961781]; FBXO2 (BioGRID) [PMID 33961781]; FZD6 (IntAct) [PMID 30833544]; IGFL1 (BioGRID) [PMID 33961781]; LACTB (BioGRID) [PMID 33961781]; LYPD4 (IntAct/BioGRID) [PMID 28514442, 33961781]; MAPK1 (BioGRID) [PMID 33961781]; MAPK3 (BioGRID) [PMID 33961781]; MGME1 (BioGRID) [PMID 33961781]; MYC (IntAct) [PMID 21150319]; NDE1 (BioGRID) [PMID 33961781]; NDEL1 (BioGRID) [PMID 33961781]; NPTX1 (BioGRID/HPRD) [PMID 9261167, 10748068, 33961781]; NPTXR (BioGRID/HPRD) [PMID 9261167, 10748068, 33961781]; OS9 (BioGRID) [PMID 33961781]; RCN2 (HPRD) [PMID 9261167, 10748068]; RGPD5 (BioGRID) [PMID 33961781]; RGPD6 (BioGRID) [PMID 33961781]; UBASH3B (BioGRID) [PMID 33961781].